# nemaline myopathy 10

Organism: Mus musculus
Source: Alliance of Genome Resources disease annotations
Evidence codes: IEA electronic annotation; TAS traceable author statement

A nemaline myopathy characterized by early-onset generalized muscle weakness and hypotonia with respiratory insufficiency and feeding difficulties that has material basis in homozygous or compound heterozygous mutation in the LMOD3 gene on chromosome 3p14.

Associated genes (1):
- Lmod3 (leiomodin 3 (fetal)): implicated, TAS (Lmod3<em1Eno>) PMID:25774500; TAS (Lmod3<Tn(pb-Act-RFP)1.1Zhu>) PMID:26035871 | implicated via orthology, IEA based on LMOD3 (Hsa)

Identifier: DOID:0110931
Synonyms: congenital myopathy 10; LMOD3-RELATED CONDITION; NEM10
Parent terms: is a autosomal recessive disease; is a nemaline myopathy
